Disease: neonatal respiratory failure
Species: Xenopus tropicalis
Database: Alliance of Genome Resources disease annotations
Description: A respiratory failure that is characterized by inadequate gas exchange by the respiratory system in neonates.
Identifier: DOID:11161
Synonyms: respiratory failure of newborn
Parent terms: is a respiratory failure
Child terms with annotated genes: congenital myopathy 15 (1); developmental and epileptic encephalopathy 71 (2)
Evidence codes: IEA electronic annotation

Associated genes (2):
- ralgapa1 (Ral GTPase activating protein, alpha subunit 1 (catalytic)): implicated via orthology, IEA based on RALGAPA1 (Hsa)
- abca3 (ATP binding cassette subfamily A member 3): implicated via orthology, IEA based on ABCA3 (Hsa)

Further genes annotated to more specific terms (3):
- gls (glutaminase)
- gls2 (glutaminase 2)
- tnnc2 (troponin C2, fast skeletal type)
